Relations of Homo sapiens HJURP in curated interaction databases, through Pathway Commons

HJURP interacts with ACTL6B (BioGRID) [PMID 33961781]; B2M (IntAct) [PMID 28169297]; BAG2 (BioGRID) [PMID 33961781]; BAG5 (BioGRID) [PMID 32850835]; BPTF (BioGRID) [PMID 24981860]; BRMS1L (BioGRID) [PMID 24981860]; C17orf49 (BioGRID) [PMID 24981860]; CDK1 (BioGRID) [PMID 24519934]; CDK2AP1 (BioGRID) [PMID 24981860]; CENPA (IntAct/DIP/BioGRID) [PMID 16622419, 19410544, 19410545, 20080577, 21478274, 22406139 and 7 more]; CHD3 (BioGRID) [PMID 24981860]; DDA1 (BioGRID) [PMID 37689310]; DDX17 (DIP) [PMID 20080577]; DDX3X (DIP) [PMID 20080577]; DDX5 (DIP) [PMID 20080577]; DNAJA2 (BioGRID) [PMID 33961781]; DSP (DIP) [PMID 20080577]; DUS1L (IntAct/BioGRID) [PMID 26186194, 28514442]; EED (BioGRID) [PMID 24981860]; EGLN3 (BioGRID) [PMID 26972000]; EIF4A1 (DIP) [PMID 20080577]; ESR2 (BioGRID) [PMID 29509190]; FBXW11 (BioGRID) [PMID 25515538]; FLNA (DIP) [PMID 20080577]; GATAD2A (BioGRID) [PMID 24981860].
HJURP interacts with GATAD2B (BioGRID) [PMID 24981860]; H4C1 (IntAct/BioGRID) [PMID 19410544, 20080577, 21478274, 33961781]; H4C11 (IntAct/BioGRID) [PMID 19410544, 20080577, 21478274, 33961781]; H4C12 (IntAct/BioGRID) [PMID 19410544, 20080577, 21478274, 33961781]; H4C13 (IntAct/BioGRID) [PMID 19410544, 20080577, 21478274, 33961781]; H4C14 (IntAct/BioGRID) [PMID 19410544, 20080577, 21478274, 33961781]; H4C15 (IntAct/BioGRID) [PMID 19410544, 20080577, 21478274, 33961781]; H4C16 (IntAct/BioGRID) [PMID 19410544, 20080577, 21478274, 33961781]; H4C2 (IntAct/BioGRID) [PMID 19410544, 20080577, 21478274, 33961781]; H4C3 (IntAct/BioGRID) [PMID 19410544, 20080577, 21478274, 33961781]; H4C4 (IntAct/BioGRID) [PMID 19410544, 20080577, 21478274, 33961781]; H4C5 (IntAct/BioGRID) [PMID 19410544, 20080577, 21478274, 33961781]; H4C6 (IntAct/BioGRID) [PMID 19410544, 20080577, 21478274, 33961781]; H4C8 (IntAct/BioGRID) [PMID 19410544, 20080577, 21478274, 33961781]; H4C9 (IntAct/BioGRID) [PMID 19410544, 20080577, 21478274, 33961781]; HDAC11 (IntAct/BioGRID) [PMID 23752268]; HMGXB4 (BioGRID) [PMID 24981860]; HNRNPU (DIP) [PMID 20080577]; IMMT (IntAct/BioGRID) [PMID 16169070]; KAT7 (BioGRID) [PMID 27270040]; KCNE3 (BioGRID) [PMID 33961781]; KIF14 (BioGRID) [PMID 31586073]; KLHL14 (BioGRID) [PMID 33961781]; KLHL34 (BioGRID) [PMID 33961781]; KPNA4 (IntAct/BioGRID) [PMID 35044719].
HJURP interacts with LIN28A (BioGRID) [PMID 33961781]; LIN37 (BioGRID) [PMID 24981860]; LIN52 (BioGRID) [PMID 24981860]; LIN9 (BioGRID) [PMID 24981860]; LMO7 (DIP) [PMID 20080577]; LRRC46 (IntAct/BioGRID) [PMID 26186194, 28514442, 33961781]; LURAP1 (BioGRID) [PMID 33961781]; MAGEA9 (BioGRID) [PMID 33961781]; MAGEA9B (BioGRID) [PMID 33961781]; MBD2 (BioGRID) [PMID 24981860]; MBD3 (BioGRID) [PMID 24981860]; MCM2 (IntAct/DIP) [PMID 26167883]; MIS18A (IntAct/BioGRID) [PMID 26186194, 26942680, 27270040, 28514442, 33961781]; MIS18BP1 (BioGRID) [PMID 27270040]; MOV10 (BioGRID) [PMID 22658674]; MTA1 (BioGRID) [PMID 24981860]; MTA2 (BioGRID) [PMID 24981860]; MTA3 (BioGRID) [PMID 24981860]; MTF2 (BioGRID) [PMID 24981860]; MYBL2 (BioGRID) [PMID 24981860]; MYC (IntAct) [PMID 35044719]; NCOR2 (IntAct) [PMID 35044719]; NEUROG3 (BioGRID) [PMID 33961781]; NOL7 (BioGRID) [PMID 24981860]; NPAS1 (BioGRID) [PMID 33961781].
HJURP interacts with NPM1 (IntAct/DIP/BioGRID) [PMID 19410544, 20080577, 26186194, 28514442, 33961781]; NPM3 (BioGRID) [PMID 33961781]; NXF1 (BioGRID) [PMID 22658674]; OIP5 (BioGRID) [PMID 24519934, 26942680]; PASK (BioGRID) [PMID 24778252]; PHF1 (BioGRID) [PMID 24981860]; PRKDC (DIP) [PMID 20080577]; PTGES3 (BioGRID) [PMID 33961781]; PWWP2A (BioGRID) [PMID 24981860]; RARA (BioGRID) [PMID 20080577, 26186194, 28514442, 33961781]; RBBP4 (IntAct/DIP/BioGRID) [PMID 20080577, 24981860, 27705803, 33961781]; RBBP7 (IntAct/DIP/BioGRID) [PMID 20080577]; RBM4B (BioGRID) [PMID 33961781]; RNF4 (BioGRID) [PMID 29180619]; RPL13 (BioGRID) [PMID 33961781]; RPL3 (BioGRID) [PMID 33961781]; RPL36AL (BioGRID) [PMID 33961781]; RPL7A (BioGRID) [PMID 33961781]; RPS19 (BioGRID) [PMID 33961781]; RPS2 (BioGRID) [PMID 33961781]; RUVBL1 (IntAct/DIP/BioGRID) [PMID 20080577]; RUVBL2 (IntAct/DIP/BioGRID) [PMID 20080577]; SAP30 (BioGRID) [PMID 24981860]; SF3B3 (BioGRID) [PMID 33961781]; SFN (IntAct) [PMID 36931259].
HJURP interacts with SHMT2 (BioGRID) [PMID 22658674]; SMARCA1 (BioGRID) [PMID 24981860]; SOX2 (BioGRID) [PMID 34732716]; SRSF1 (BioGRID) [PMID 33961781]; STT3A (IntAct) [PMID 16169070]; TIPARP (BioGRID) [PMID 35439318]; TRIM67 (BioGRID) [PMID 36215168]; TUBA3C (IntAct/BioGRID) [PMID 26186194, 28514442, 33961781]; TUBA3D (IntAct) [PMID 28514442]; TUBB (BioGRID) [PMID 33961781]; TUBB3 (BioGRID) [PMID 33961781]; UBE2O (BioGRID) [PMID 34921745]; WASHC3 (BioGRID) [PMID 33961781]; XRCC5 (DIP) [PMID 20080577]; XRCC6 (DIP) [PMID 20080577]; YWHAB (IntAct/BioGRID) [PMID 36931259]; YWHAE (IntAct/BioGRID) [PMID 36931259]; YWHAG (IntAct/BioGRID) [PMID 36931259]; YWHAH (IntAct/BioGRID) [PMID 36931259]; YWHAQ (IntAct/BioGRID) [PMID 36931259]; YWHAZ (IntAct/BioGRID) [PMID 17256767, 36931259]; ZNF296 (BioGRID) [PMID 24981860]; ZNF333 (BioGRID) [PMID 33961781]; ZNF346 (BioGRID) [PMID 33961781]; ZNF512B (BioGRID) [PMID 24981860].
HJURP is in a complex with CENPA (CORUM) [PMID 21478274, 27499292]; CENPB (CORUM) [PMID 27499292]; CENPC (CORUM) [PMID 27499292]; CENPH (CORUM) [PMID 27499292]; CENPI (CORUM) [PMID 27499292]; CENPL (CORUM) [PMID 27499292]; CENPN (CORUM) [PMID 27499292]; CENPT (CORUM) [PMID 27499292]; H2AC1 (CORUM) [PMID 27499292]; H2BC3 (CORUM) [PMID 27499292]; H4C1 (CORUM) [PMID 21478274, 27499292]; H4C11 (CORUM) [PMID 21478274, 27499292]; H4C12 (CORUM) [PMID 21478274, 27499292]; H4C13 (CORUM) [PMID 21478274, 27499292]; H4C14 (CORUM) [PMID 21478274, 27499292]; H4C15 (CORUM) [PMID 21478274, 27499292]; H4C16 (CORUM) [PMID 21478274, 27499292]; H4C2 (CORUM) [PMID 21478274, 27499292]; H4C3 (CORUM) [PMID 21478274, 27499292]; H4C4 (CORUM) [PMID 21478274, 27499292]; H4C5 (CORUM) [PMID 21478274, 27499292]; H4C6 (CORUM) [PMID 21478274, 27499292]; H4C8 (CORUM) [PMID 21478274, 27499292]; H4C9 (CORUM) [PMID 21478274, 27499292]; RSF1 (CORUM) [PMID 27499292].
HJURP is in a complex with SSRP1 (CORUM) [PMID 27499292]; SUPT16H (CORUM) [PMID 27499292].